GO term: histone H3 methyltransferase activity
Species: Drosophila melanogaster
Database: Gene Ontology annotations
Description: Catalysis of the reaction: S-adenosyl-L-methionine + a histone H3 = S-adenosyl-L-homocysteine + a methylated histone H3. Histone methylation generally occurs on either an arginine or a lysine residue.
Identifier: GO:0140938
Synonyms: histone H3 methylase activity
Parent terms: is a histone methyltransferase activity
Child terms with annotated genes: histone H3K79 methyltransferase activity (1); histone H3R17 methyltransferase activity (2); histone H3K4 methyltransferase activity (11); histone H3K9 methyltransferase activity (6); histone H3K36 methyltransferase activity (5); histone H3K27 methyltransferase activity (2); histone H3R2 methyltransferase activity (2)
Aspect: molecular function
Evidence codes: IEA electronic annotation

Genes annotated directly (2):
- gpp (grappa): enables, IEA
- NSD (Nuclear receptor binding SET domain protein): enables, IEA

Further genes annotated to more specific terms (21):
Smyd4-2, ham, Set1, CG5013, Smyd4-4, Art8, CG4565, Smyd5, E(z), Su(var)3-9, egg, Set2, Smyd4-1, Smyd4-3, trx, Lpt, G9a, trr, Art4, CG33230, ash1
